Organism: Schizosaccharomyces pombe
Source: PomBase single-locus phenotype annotations

Genes whose perturbation gives this phenotype (4):
- rng3 (UCS-domain protein Rng3): rng3-65 (amino_acid_mutation, Not assayed or wild type, Enzyme assay data) PMID:15504913
- cdc4 (myosin II light chain cdc4): cdc4-31 (amino_acid_mutation, Not assayed or wild type, Enzyme assay data) PMID:15504913; cdc4-R33K (amino_acid_mutation, Not assayed or wild type, Enzyme assay data) PMID:15504913
- myo2 (myosin II heavy chain myo2): myo2-E1 (amino_acid_mutation, Not assayed or wild type, microscopy) PMID:24244528; myo2deltaIQ1 (partial_amino_acid_deletion, Not assayed or wild type, Enzyme assay data) PMID:15504913; myo2deltaIQ2 (partial_amino_acid_deletion, Not assayed or wild type, Enzyme assay data) PMID:15504913
- rlc1 (myosin II regulatory light chain Rlc1): rlc1delta (deletion, Enzyme assay data) PMID:15504913

Phenotype: decreased microfilament motor activity
A molecular function phenotype in which the observed rate or other property of a microfilament motor activity is decreased.
Identifier: FYPO:0007603
Synonyms: decreased actin filament motor activity; decreased microfilament motor (ATPase) activity; reduced microfilament motor activity
Parent terms: is a abnormal microfilament motor activity
